Organism: Homo sapiens
Source: Probes & Drugs

Targets (4):
- BCR (BCR activator of RhoGEF and GTPase): cellular pActivity 4.39
- PPO2: biochemical pActivity 4.78
- ABCB1 (ATP binding cassette subfamily B member 1): cellular pActivity 4.16
- ABL1 (ABL proto-oncogene 1, non-receptor tyrosine kinase): cellular pActivity 4.39

Compound: PD182413
